GO term: DNA end binding
Species: Rattus norvegicus
Database: Gene Ontology annotations
Description: Binding to DNA ends exposed by the creation of double-strand breaks (DSBs).
Identifier: GO:0045027
Parent terms: is a DNA binding
Aspect: molecular function
Evidence codes: IBA biological aspect of ancestor; IEA electronic annotation; ISO sequence orthology; ISS sequence or structural similarity

Genes annotated directly (3):
- Nhej1 (nonhomologous end-joining factor 1): enables, ISS; IBA; ISO
- Xrcc5 (X-ray repair cross complementing 5): contributes to, ISO | enables, ISO
- Xrcc6 (X-ray repair cross complementing 6): contributes to, IEA; ISO
